# GOBP_NEGATIVE_REGULATION_OF_HORMONE_METABOLIC_PROCESS

Organism: Mus musculus
Source: MSigDB 2026.2.Mm, GO biological process

negative regulation of hormone metabolic process

Members (9):
- Atp1a1 (ATPase, Na+/K+ transporting, alpha 1 polypeptide)
- Bmp2 (bone morphogenetic protein 2)
- Cacna1a (calcium channel, voltage-dependent, P/Q type, alpha 1A subunit)
- Prmt3 (protein arginine N-methyltransferase 3)
- Pde8b (phosphodiesterase 8B)
- Bmp5 (bone morphogenetic protein 5)
- Rest (RE1-silencing transcription factor)
- Dkk3 (dickkopf WNT signaling pathway inhibitor 3)
- Wnt4 (WNT family member 4)

Exact source: GO:0032351
